response to interleukin-6
Mus musculus, Gene Ontology annotations

Any process that results in a change in state or activity of a cell or an organism (in terms of movement, secretion, enzyme production, gene expression, etc.) as a result of an interleukin-6 stimulus.

Identifier: GO:0070741
Synonyms: response to IL-6
Parent terms: is a response to cytokine
Child terms with annotated genes: cellular response to interleukin-6 (36)
Aspect: biological process
Evidence codes: IDA direct assay; IEA electronic annotation; ISO sequence orthology; ISS sequence or structural similarity; TAS traceable author statement

Genes annotated directly (5):
- Chi3l1 (chitinase 3 like 1): involved in, ISS; IEA
- Cited1 (Cbp/p300-interacting transactivator with Glu/Asp-rich carboxy-terminal domain 1): involved in, IDA PMID:9811838
- Foxa2 (forkhead box A2): involved in, TAS PMID:15737987
- Pck1 (phosphoenolpyruvate carboxykinase 1, cytosolic): involved in, IEA
- Stat4 (signal transducer and activator of transcription 4): involved in, ISO

Further genes annotated to more specific terms (36):
Actg2, Camp, Ccl2, Cebpa, Cfl1, Ctr9, Entpd2, Fer, Gab1, Il6, Il6ra, Il6st, Jak1, Lcn2, Mir155, Mir21a, Myb, Nfkb1, Phb1, Pid1, Pik3c3, Ptgis, Ptprt, Rela, Sbno2,
Selp, Smad4, Socs3, Spi1, Src, St18, St3gal6, Stat3, Traf7, Tut4, Yap1
